# ribosomal protein import into nucleus

Organism: Xenopus laevis
Source: Gene Ontology annotations
Aspect: biological process
Evidence codes: IDA direct assay

The directed movement of a ribosomal protein from the cytoplasm into the nucleus, across the nuclear membrane. At least some ribosomal proteins, including rpl12, uses the importin 11 pathway as a major route into the nucleus.

Genes annotated directly (1):
- ipo7.L (importin 7 L homeolog): acts upstream of or within, IDA PMID:9687515

Identifier: GO:0006610
Synonyms: ribosomal protein import into cell nucleus; ribosomal protein transport from cytoplasm to nucleus; ribosomal protein-nucleus import
Parent terms: is a protein import into nucleus
